Set: neurexin family protein binding
Species: Homo sapiens
Database: Harmonizome dataset GO Molecular Function Annotations
Description: Interacting selectively and non-covalently with neurexins, synaptic cell surface proteins related to latrotoxin receptor, laminin and agrin. Neurexins act as cell recognition molecules at nerve terminals. (Gene Ontology, GO_0042043)
Link: http://amigo.geneontology.org/amigo/term/GO:0042043
Set type: molecular function
Association: gene-molecular function associations from curated gene annotations
Measurement: association by literature curation

Genes (13):
CASK, CPE, LRRTM2, NLGN1, NLGN2, NLGN3, NLGN4X, NLGN4Y, SDCBP, SYTL1, SYTL2, SYTL3, SYTL4
